Transcription factor: ARID5B (AT-rich interaction domain 5B)
Species: Homo sapiens
Database: ChEA3 tissue library, heart
Content: genes co-expressed with the factor in samples of this tissue

Co-expressed genes (300):
CMB9-22P13.1, TBC1D23, PML, CYB5D2, MINDY4, PPM1D, DCUN1D3, BTN2A3P, LPXN, FOSL2, LEKR1, ARIH2OS, UST, RPS2P45, RP11-196G11.1, IHO1, CHUK, CCDC89, SLC9B1, TIGD6, CDC42SE1, ZNF547, ADGRF3, FAS, SUMO2P17,
SGCE, DHFR2, SCUBE2, RAB22A, AC004980.7, ACTRT3, ZNF324B, ARHGEF33, NEK8, HELZ2, BIN3, LINC03042, H4C16, SESTD1, CTD-2006C1.13, SLC30A7, TNFSF9, JAM3, PUS1, RBM43, AD000671.6, CTD-2554C21.1, ADRB2, MFSD8, RP11-475E11.9,
SEPTIN1, BORCS5, SETP5, SCRT1, NFKBIZ, CDKL1, ZNF230, TAFA2, ELF1, GP5, C17orf67, SLU7, CCDC90B, TAF1L, C2orf42, PABIR3, MBTPS1, H4C15, PCNX2, TMEM267, IL32, SPSB1, CA6, BCL10, CCNB3,
APPBP2, SPIDR, KLHL35, TTC33, KLF17, MRPL55, ZNF79, ANKRD37, HSPA13, CLDND2, CSKMT, NAP1L5, C19orf48P, GBP1P1, HMGN1P14, SFXN5, TRIM38, RP11-93O17.2, DNAJB12, RP2, ZGPAT, TMEM45B, MAGED4, MTND5P12, RP11-729L2.2,
KLF7, DBP, H2BC20P, ZNF628, ABCB5, EPS8, RP11-478C6.1, RP1-217P22.2, PMS2P1, LIPA, TNFSF13B, TTC39C, MEX3B, CD47, AKAP10, CCDC142, HYAL3, PPM1N, CTC-454I21.3, ANKRD34A, ARB2A, TLR6, MIA2, COQ10B, LETM2,
SEPTIN7P9, USP40, ZNF599, EGFR, CCT6B, RP11-578F21.6, RP11-701H24.9, PMS2CL, CHST5, PMS2P7, PTGIR, RETN, RDH11, CTC-487M23.8, C2CD4B, B9D1, RFESD, HERPUD1, ATG13, ZNF565, WBP1, ABCF3, TEP1, SLC23A1, DEPP1,
ZNF343, GLT8D2, UBAP2, PARD3B, ASAP2, RP11-397J20.1, H2BC6, H3C10, RELL1, CDNF, SGK1, EAPP, IRAK4, H2BC8, MS4A10, PCDHGA12, TCP11L1, MRPL37P1, EIF1AX, ZSCAN23, EXT1, DNAAF8, KCTD18, C9orf43, RPL35P2,
RBMX, DNAJB5P1, NABP1, RP11-717K11.2, FBXO39, ARHGEF40, AGTR2, EIF4A2, CCDC127, LIMS4, KRT20, TRAF6, IL10RB, GLIS3, AHSP, GPR35, RAPH1, MARCHF3, C12orf57, TNFRSF1A, TRIM34, RP11-43P5.1, RANBP1, CASP4, ATXN1,
LATS2, CD69, NSUN4, MTHFD2P1, GRAMD4P3, MISP, BRD2, DNAI7, JOSD1, MBOAT7, CHIC2, NOP58, STK17B, VGLL3, TMEM179B, FAM221B, SLC7A9, BNIP3L, DDR2, IFNAR1, EDEM1, RP4-569D19.5, PCDHB7, COL4A4, IP6K2,
YY2, ATP6V0A1, IFT57, MAB21L1, PRMT9, BLTP3A, DTD2, HEG1, TBC1D9, EHD2, FILIP1L, MTMR12, SEMA4A, RHD, PKD2, AC104389.1, SMIM11B, COPB1, RUNX1, CTD-2370N5.3, FAF2, WDR44, COMMD3-BMI1, NDEL1, H2BC15,
RP11-468E2.6, EMX2, RP11-358L22.2, ITCH, MTND2P5, MYO1E, CEACAM7, MUC17, ZNF791, QRICH1, NUDT18, SLC23A3, GADD45B, WHAMM, SNHG33, CYTH3, MAFF, TPI1P2, FRS2, GUCA2A, AL358852.1, HSPE1P19, CARD6, ZNF586, SLC26A3,
MUC2, RP11-61L23.2, CTD-3105H18.14, SBDSP1, MEP1B, PEX39, CATIP, SDR42E2, ACTL10, ARL13B, CRK, PID1, ZC3H8, HRH1, H3C6, H4C11, CTC-559E9.6, PIGR, PMS2P2, MBNL2, FBXL3, TRMT10A, RAB33B, TM2D1, SNTB2
